# NREP

Organism: Homo sapiens
Source: miEAA, NPInter mature

microRNAs (22):
hsa-miR-129-5p, hsa-miR-4262, hsa-miR-4676-3p, hsa-miR-200c-3p, hsa-miR-429, hsa-miR-9-5p, hsa-miR-892c-3p, hsa-miR-29a-3p, hsa-miR-449b-3p, hsa-miR-181b-5p, hsa-miR-181d-5p, hsa-miR-181c-3p, hsa-miR-200b-3p, hsa-miR-132-3p, hsa-miR-452-3p, hsa-miR-29c-3p, hsa-miR-107, hsa-miR-212-3p, hsa-miR-449a, hsa-miR-103a-2-5p, hsa-miR-181a-3p, hsa-miR-29b-2-5p
